Organism: Homo sapiens
Source: Harmonizome dataset CCLE Cell Line Proteomics
Set type: cell line
Association: gene-cell line associations by differential expression of genes across cell lines
Measurement: protein expression by mass spectrometry

Genes (295):
RIOX1, GON7, FBXL20, FOXP1, CKS2, CEP76, NRBF2, TMEM177, DMD, LRRC45, CDC42SE2, ARHGAP31, PPP2R5B, ZNF362, ALG12, RTN2, SDHD, ZFAND3, NOS1AP, DNAJC25, KMT2D, GOLPH3, TMEM94, IFT46, GMNN,
ASB9, RAC1, RBAK, SENP5, ADCY3, BAIAP2, LRP4, SORBS3, PICALM, NAGK, MACF1, TMEM237, PRKD1, SPNS1, MRPL43, FLRT3, ETFRF1, SLC3A2, IRF4, RMI2, TNIP1, SEZ6L2, TOMM34, MDM2, FSD1L,
S100A9, RFC1, CADM4, PALM2AKAP2, NUP107, CDR2L, GBA1LP, OSTC, CACNA2D1, PLP2, FLYWCH1, GPHN, SIX5, PGPEP1, TIMP1, ZBTB2, PPFIBP2, CYP20A1, MTA1, CSNK1A1, TNPO1, PAN2, AGMAT, IGF2R, DSN1,
SCRN3, TRAPPC10, ANKHD1, SERINC3, AFF1, WDFY1, AGL, PRPF19, DNAJB2, SNCA, TMOD2, BRIX1, PLA2G15, L3HYPDH, PLEKHB2, PPP1R9A, KIF18A, HSPB1, CRTC3, CUL4B, MAT1A, RFFL, RCAN1, ZWINT, PHF14,
CTNND2, DHRS4L1, CLUH, SELENOT, PTMA, UBFD1, HMOX2, RPP21, TLR3, MLLT1, TEPSIN, SLITRK6, DOCK10, SERPINB8, PPM1E, FER1L4, SSR4, EIF2S2, PRDM2, MRPL28, PTGES2, NUP153, GAS2L1, RALB, NACC2,
UCHL1, KRT81, CDK2AP1, NOL7, STX12, MAP1A, PPP1CA, PANK1, DNAJC5, TEAD4, RTCB, GBP3, TMEM109, RFLNB, ARID3B, SARAF, MRPL49, PGRMC1, TRAK1, ADAM9, FRK, SAP30, PMM2, NAXE, SP110,
ACAA1, CEP170B, PEX26, DCAF16, BLZF1, DNASE1L1, CRACR2A, AMOTL1, SMARCD2, HK1, CREG1, CUL3, NAT1, FMNL1, DCPH1, ACP2, DBN1, ECM1, OS9, CCDC9B, CRIM1, PSMB7, MRPL42, SS18L1, CEP41,
CAVIN1, CUL9, CEP250, TWSG1, CSTF3, ALDH7A1, ITGAV, SPINT2, CA9, FCHO2, MPV17, DBT, ZNF280D, SPOUT1, TAF5, CASP1, OSBPL5, WARS1, NUS1P3, PCF11, SAE1, PRR12, STARD13, FKBP7, CD82,
ATP13A1, ZBTB4, RPS10P5, DHX37, STRAP, PCMT1, USP51, RC3H1, VWA8, URGCP, USP30, MCFD2, HIVEP1, CEBPB, ZHX2, HLA-C, SCFD1, SH3KBP1, FAM111B, IWS1, PEF1, NEMF, SNRPA1, ABCC5, DECR2,
CTR9, NF1, GPATCH1, TSPAN6, TARBP1, MRPL41, GOLIM4, SMURF1, MKNK1, DNAJC6, RBM39, GPX7, WTAP, PTPRC, FUNDC2, MAN2B1, ESF1, MIA3, LMAN2L, MIPEP, RRP12, GNAO1, MPDU1, CNOT3, CENPN,
SCAI, FRMD5, SGO1, PPP1R12C, CLDN3, MYLK, WDR73, MIS18BP1, FXR1, APOC3, ATP5F1B, BIN1, DNTTIP2, CCNC, TCAF2, TBC1D17, SIRAL2, NUDT19, MCM10, PRKRIP1, MTA3, SMARCAL1, PHRF1, EVPL, SLF2,
SLCO4A1, WDR19, PEX2, HNRNPH3, MAP3K7, CRYM, TEAD3, DOT1L, UCHL5, COG2, ATP11B, PPM1F, B4GALT5, ZNF143, EFNA5, NCOA5, EMC4, ITPR3, DYNC1LI1, PFDN5

Gene list: HCT116_LARGE_INTESTINE
Colon Adenocarcinoma cell line (Cancer Cell Line Encyclopedia)
Link: https://depmap.org/portal/cell_line/HCT116_LARGE_INTESTINE
